# HP_CYSTIC_RENAL_DYSPLASIA

Organism: Homo sapiens
Source: MSigDB 2026.2.Hs, Human Phenotype Ontology

Cystic renal dysplasia

Members (9):
- TBC1D24 (TBC1 domain family member 24)
- MKS1 (MKS transition zone complex subunit 1)
- UGGT1 (UDP-glucose glycoprotein glucosyltransferase 1)
- BBS12 (Bardet-Biedl syndrome 12)
- CPT2 (carnitine palmitoyltransferase 2)
- BICC1 (BicC family RNA binding protein 1)
- NEK8 (NIMA related kinase 8)
- BMPER (BMP binding endothelial regulator)
- JAM3 (junctional adhesion molecule 3)

Exact source: HP:0000800
